Organism: Danio rerio
Source: ZFIN single-gene phenotypes, by affected structure or process
Aspect: zebrafish anatomy

Genes whose perturbation gives this phenotype (9):
- def6a (DEF6 guanine nucleotide exchange factor a): (increased width) WT + MO2-def6a ZDB-PUB-111115-2
- foxl2a (forkhead box L2a): (decreased amount) foxl2a<ihb172/ihb172> (AB) ZDB-PUB-221108-13
- gbx1 (gastrulation brain homeobox 1): (morphology) WT + MO2-gbx1 ZDB-PUB-090407-14; (morphology) WT + MO1-gbx1 ZDB-PUB-090407-14
- hoxb1a (homeobox B1a): (morphology) hoxb1a<sa1191/sa1191> ZDB-PUB-180303-2; (spatial pattern) hoxb1a<sa1191/sa1191> ZDB-PUB-180303-2
- hoxb1b (homeobox B1b): (spatial pattern) hoxb1b<ua1006/ua1006> ZDB-PUB-180303-2
- hsbp1b (heat shock factor binding protein 1b): (absent) WT + MO1-hsbp1b ZDB-PUB-140303-9
- LOC101883808 (kelch domain-containing protein 1): (decreased amount) WT + MO1-klhdc1 ZDB-PUB-210407-72
- pax2a (paired box 2a): (physical object quality) pax2a<tu29a/tu29a> ZDB-PUB-980916-4
- wnt11f2 (wnt 11, family member 2): (increased width) wnt11f2<tx226/tx226> ZDB-PUB-970210-16; (increased width) wnt11f2<tz216/tz216> ZDB-PUB-970210-16

Phenotype: midbrain hindbrain boundary neural keel
Portion of neural keel that gives rise to the midbrain hindbrain boundary neural rod.
Identifier: ZFA:0007045
Synonyms: midbrain-hindbrain boundary neural keel
Parent terms: is a anatomical entity; is a anatomical line; part of neural keel
